Pathway: DNA Double-Strand Break Repair
Species: Rattus norvegicus
Database: Reactome, Enrichment Map gene sets
Identifier: R-RNO-5693532.1
Note: members projected from human orthologs

Genes (139):
- Mus81 (MUS81 structure-specific endonuclease subunit)
- Rfc1 (replication factor C subunit 1)
- Eme1 (essential meiotic structure-specific endonuclease 1)
- Xrcc5 (X-ray repair cross complementing 5)
- Herc2 (HECT and RLD domain containing E3 ubiquitin protein ligase 2)
- Top3a (DNA topoisomerase III alpha)
- Pcna (proliferating cell nuclear antigen)
- Rif1 (replication timing regulatory factor 1)
- Brcc3 (BRCA1/BRCA2-containing complex subunit 3)
- Pole (DNA polymerase epsilon, catalytic subunit)
- Ube2v2 (ubiquitin conjugating enzyme E2 V2)
- Rps27a (ribosomal protein S27a)
- Poll (DNA polymerase lambda)
- Ercc4 (ERCC excision repair 4, endonuclease catalytic subunit)
- Rbbp8 (RB binding protein 8, endonuclease)
- Mre11 (MRE11 double strand break repair nuclease)
- H2ax (H2A.X variant histone)
- Topbp1 (DNA topoisomerase II binding protein 1)
- Gen1 (GEN1 structure-specific endonuclease)
- Hus1 (HUS1 checkpoint clamp component)
- H4c1 (H4 clustered histone 1)
- Rad9b (RAD9 checkpoint clamp component B)
- Nbn (nibrin)
- Slx4 (SLX4 structure-specific endonuclease subunit)
- H2bc27 (H2B clustered histone 27)
- Ube2i (ubiquitin-conjugating enzyme E2I)
- Apbb1 (amyloid beta precursor protein binding family B member 1)
- Blm (BLM RecQ like helicase)
- Brca2 (BRCA2, DNA repair associated)
- Rfc3 (replication factor C subunit 3)
- Rpa1 (replication protein A1)
- Eya4 (EYA transcriptional coactivator and phosphatase 4)
- Fen1 (flap structure-specific endonuclease 1)
- Exo1 (exonuclease 1)
- Hist1h2bq (histone cluster 1 H2B family member Q)
- Rmi1 (RecQ mediated genome instability 1)
- Tp53bp1 (tumor protein p53 binding protein 1)
- Rhno1 (RAD9-HUS1-RAD1 interacting nuclear orphan 1)
- Rfc2 (replication factor C subunit 2)
- Xrcc6 (X-ray repair cross complementing 6)
- Slx1b (SLX1 homolog B, structure-specific endonuclease subunit)
- Atm (ATM serine/threonine kinase)
- Dna2 (DNA replication helicase/nuclease 2)
- Rad9a (RAD9 checkpoint clamp component A)
- Spidr (scaffold protein involved in DNA repair)
- Polh (DNA polymerase eta)
- Xrcc2 (X-ray repair cross complementing 2)
- H2bc12 (H2B clustered histone 12)
- Brip1 (BRCA1 interacting DNA helicase 1)
- Pias4 (protein inhibitor of activated STAT, 4)
- Rad51 (RAD51 recombinase)
- Babam2 (BRISC and BRCA1 A complex member 2)
- Rad51ap1 (RAD51 associated protein 1)
- Brca1 (BRCA1, DNA repair associated)
- Ppp4r2 (protein phosphatase 4, regulatory subunit 2)
- Ubb (ubiquitin B)
- Rad51b (RAD51 paralog B)
- Dclre1c (DNA cross-link repair 1C)
- Bard1 (BRCA1 associated RING domain 1)
- Ppp4c (protein phosphatase 4, catalytic subunit)
- Rpa3 (replication protein A3)
- Abl1 (ABL proto-oncogene 1, non-receptor tyrosine kinase)
- Rfc5 (replication factor C subunit 5)
- Parp2 (poly (ADP-ribose) polymerase 2)
- Atr (ATR checkpoint kinase)
- Eya2 (EYA transcriptional coactivator and phosphatase 2)
- Ercc1 (ERCC excision repair 1, endonuclease non-catalytic subunit)
- Tipin (timeless interacting protein)
- Rnf8 (ring finger protein 8)
- Sirt6 (sirtuin 6)
- Sumo1 (small ubiquitin-like modifier 1)
- Smarca5 (SNF2 related chromatin remodeling ATPase 5)
- Palb2 (partner and localizer of BRCA2)
- Ccna1 (cyclin A1)
- ENSRNOG00000066901
- Rpa2 (replication protein A2)
- Rmi2 (RecQ mediated genome instability 2)
- Rad1 (RAD1 checkpoint DNA exonuclease)
- Rad51c (RAD51 paralog C)
- H2bc1 (H2B clustered histone 1)
- Chek1 (checkpoint kinase 1)
- Rad52 (RAD52 DNA repair protein)
- Clspn (claspin)
- Eya3 (EYA transcriptional coactivator and phosphatase 3)
- Polk (DNA polymerase kappa)
- Nhej1 (nonhomologous end-joining factor 1)
- Pold4 (DNA polymerase delta 4, accessory subunit)
- Pole3 (DNA polymerase epsilon 3, accessory subunit)
- Firrm (FIGNL1 interacting regulator of recombination and mitosis)
- Atrip (ATR interacting protein)
- Xrcc4 (X-ray repair cross complementing 4)
- Sumo2 (small ubiquitin-like modifier 2)
- Parp1 (poly (ADP-ribose) polymerase 1)
- Rnf168 (ring finger protein 168)
- Ubbl1 (ubiquitin B like 1)
- Baz1b (bromodomain adjacent to zinc finger domain, 1B)
- Rad50 (RAD50 double strand break repair protein)
- Pold2 (DNA polymerase delta 2, accessory subunit)
- Babam1 (BRISC and BRCA1 A complex member 1)
- Ubxn1 (UBX domain protein 1)
- Abraxas1 (abraxas 1, BRCA1 A complex subunit)
- Eya1 (EYA transcriptional coactivator and phosphatase 1)
- Xrcc1 (X-ray repair cross complementing 1)
- Cdk2 (cyclin dependent kinase 2)
- Nsd2 (nuclear receptor binding SET domain protein 2)
- Eme2 (essential meiotic structure-specific endonuclease subunit 2)
- Kdm4b (lysine demethylase 4B)
- Lig3 (DNA ligase 3)
- Timeless (timeless circadian regulator)
- Bap1 (BRCA1 associated deubiquitinase 1)
- Paxip1 (PAX interacting protein 1)
- Pold1 (DNA polymerase delta 1, catalytic subunit)
- Hist1h2bo (histone cluster 1 H2B family member O)
- Uimc1 (ubiquitin interaction motif containing 1)
- Pold3 (DNA polymerase delta 3, accessory subunit)
- Pole2 (DNA polymerase epsilon 2, accessory subunit)
- Chek2 (checkpoint kinase 2)
- Ubc (ubiquitin C)
- Kat5 (lysine acetyltransferase 5)
- Lig4 (DNA ligase 4)
- Rfc4 (replication factor C subunit 4)
- Tp53 (tumor protein p53)
- Mdc1 (mediator of DNA damage checkpoint 1)
- Kpna2 (karyopherin subunit alpha 2)
- Ccna2 (cyclin A2)
- Fignl1 (fidgetin-like 1)
- Hist1h2bc
- Polq (DNA polymerase theta)
- Rad17 (RAD17 checkpoint clamp loader component)
- Mapk8 (mitogen-activated protein kinase 8)
- Pole4 (DNA polymerase epsilon 4, accessory subunit)
- Tdp1 (tyrosyl-DNA phosphodiesterase 1)
- Polm (DNA polymerase mu)
- Kdm4a (lysine demethylase 4A)
- Wrn (WRN RecQ like helicase)
- Ppp5c (protein phosphatase 5, catalytic subunit)
- Tdp2 (tyrosyl-DNA phosphodiesterase 2)
- Xrcc3 (X-ray repair cross complementing 3)
- Prkdc (protein kinase, DNA-activated, catalytic subunit)
